# GAGUCGG

Organism: Homo sapiens
Source: miEAA, miRBase Seed family mature

microRNAs (1):
- hsa-miR-4785
